cAMP-dependent protein kinase activity
Gallus gallus, Gene Ontology annotations

cAMP-dependent catalysis of the reaction: ATP + a protein = ADP + a phosphoprotein.

Identifier: GO:0004691
Synonyms: 3',5' cAMP-dependent protein kinase activity; 3',5'-cAMP-dependent protein kinase activity; adenosine 3',5'-cyclophosphate-dependent protein kinase activity; cAMP-dependent protein kinase, intrinsic catalyst activity; cyclic AMP-dependent protein kinase activity
Parent terms: is a cyclic nucleotide-dependent protein kinase activity
Aspect: molecular function
Evidence codes: IBA biological aspect of ancestor; IEA electronic annotation

Genes annotated directly (2):
- PRKACB (protein kinase cAMP-activated catalytic subunit beta): enables, IEA; IBA
- PRKX (protein kinase cAMP-dependent catalytic subunit PRKX): enables, IBA; IEA
